Organism: Xenopus tropicalis
Source: Gene Ontology annotations
Aspect: biological process
Evidence codes: IBA biological aspect of ancestor

Genes annotated directly (1):
- numa1 (nuclear mitotic apparatus protein 1): involved in, IBA

GO term: positive regulation of protein localization to spindle pole body
Any process that activates or increases the frequency, rate or extent of protein localization to spindle pole body.
Identifier: GO:1902365
Synonyms: positive regulation of protein localisation to spindle pole body; up regulation of protein localisation to spindle pole body; up regulation of protein localization to spindle pole body; up-regulation of protein localisation to spindle pole body; up-regulation of protein localization to spindle pole body; upregulation of protein localisation to spindle pole body
Parent terms: is a regulation of protein localization to spindle pole body; is a positive regulation of protein localization
Regulates: positively regulates protein localization to spindle pole body
